Organism: Homo sapiens
Source: Harmonizome dataset GeneSigDB Published Gene Signatures
Set type: PubMedID
Association: gene-PubMedID associations by PubMedID of publication reporting gene signature
Measurement: association by data aggregation

Genes (30):
MIR215, MIR509-3, MIR887, MIR18A, MIR27A, MIR181D, MIR589, MIR29C, MIR502, MIR574, MIR22, MIR141, MIR15A, MIR29A, MIR191, MIR491, MIR151A, MIR192, MIR106B, MIR500A, MIR185, MIR552, MIR339, MIR24-2, MIR28,
MIR181C, MIR937, MIR769, MIR377, MIR26A2

Gene set: 19807731-Figure1
Study: PMID:19807731
Link: http://genesigdb.org/genesigdb/signaturedetail.jsp?signatureId=19807731-Figure1
